BCAS1
Homo sapiens, Harmonizome dataset Pathway Commons Protein-Protein Interactions

breast carcinoma amplified sequence 1. This gene resides in a region at 20q13 which is amplified in a variety of tumor types and associated with more aggressive tumor phenotypes. Among the genes identified from this region, it was found to be highly expressed in three amplified breast cancer cell lines and in one breast tumor without amplification at 20q13.2. However, this gene is not in the common region of maximal amplification and its expression was not detected in the breast cancer cell line MCF7, in which this region is highly amplified. Although not consistently expressed, this gene is a candidate oncogene. [provided by RefSeq, Jul 2008] (NCBI Entrez Gene Database, 8537)

Link: http://www.ncbi.nlm.nih.gov/gene/8537
Set type: interacting protein
Association: protein-protein associations from low-throughput or high-throughput protein-protein interaction data
Measurement: association by data aggregation

Genes (2):
DYNLL1, RUVBL2
